# Hic1 (hypermethylated in cancer 1)

Organism: Mus musculus
Source: RegNetwork

Targets (4):
- Phf1 (PHD finger protein 1)
- Sirt1 (sirtuin 1)
- Tcf4 (transcription factor 4)
- Trp53 (transformation related protein 53)
